Organism: Homo sapiens
Source: GenCC gene-disease validity submissions

Genes (1):
- NTN1 (netrin 1): limited (autosomal dominant, Ambry Genetics); strong (autosomal dominant, Labcorp Genetics (formerly Invitae)) PMID:28945198; strong (autosomal dominant, PanelApp Australia) PMID:25763452 PMID:28945198

Disease: mirror movements 4
Identifier: MONDO:0032641
